Gene list: negative regulation of lymphocyte proliferation
Species: Homo sapiens
Database: Harmonizome dataset GO Biological Process Annotations 2023
Description: Any process that stops, prevents or reduces the rate or extent of lymphocyte proliferation. (Gene Ontology, GO_0050672)
Link: http://amigo.geneontology.org/amigo/term/GO_0050672
Set type: biological process
Association: gene-biological process associations from curated gene annotations
Measurement: association by literature curation

Genes (40):
HLA-G, MNDA, LILRB2, IL4I1, PLA2G5, LST1, CD80, PLA2G2A, SOX11, CD86, DLG5, PDCD1LG2, SDC4, PLA2G2F, CEBPB, CR1, ATM, CD300A, LYN, PLA2G2D, GLMN, HLA-DRB1, ARG1, PLA2G2E, TYROBP,
VTCN1, FCGR2B, LILRB4, GPNMB, FOXP3, VSIG4, TNFRSF21, LILRB1, RC3H1, CTLA4, CD274, SPN, IL10, SFTPD, TNFRSF13B
